Disease: Charcot-Marie-Tooth disease type 1B
Species: Xenopus tropicalis
Database: Alliance of Genome Resources disease annotations
Description: A Charcot-Marie-Tooth disease type 1 that has material basis in heterozygous mutation in the gene encoding myelin protein zero (MPZ).
Identifier: DOID:0110152
Synonyms: Charcot-Marie-Tooth disease, autosomal dominant, with focally folded myelin sheaths, type 1B; Charcot-Marie-Tooth disease, demyelinating, type 1B; Charcot-Marie-Tooth disease, slow nerve conduction type, linked to Duffy; Charcot-Marie-Tooth disease, type 1B, with focally folded myelin sheaths; Charcot-Marie-Tooth disease, type IB; Charcot Marie Tooth neuropathy, type 1B
Parent terms: is a Charcot-Marie-Tooth disease type 1; is a autosomal dominant disease
Evidence codes: IEA electronic annotation

Associated genes (1):
- mpz (myelin protein zero): implicated via orthology, IEA based on MPZ (Hsa), Mpz (Mmu)
